Organism: Homo sapiens
Source: Harmonizome dataset Reactome Pathways 2014
Set type: pathway

Genes (16):
- ABCC5 (ATP binding cassette subfamily C member 5)
- CD44 (CD44 molecule (IN blood group))
- CHP1 (calcineurin like EF-hand protein 1)
- GUSB (glucuronidase beta)
- HAS1 (hyaluronan synthase 1)
- HAS2 (hyaluronan synthase 2)
- HAS3 (hyaluronan synthase 3)
- HEXA (hexosaminidase subunit alpha)
- HEXB (hexosaminidase subunit beta)
- HMMR (hyaluronan mediated motility receptor)
- HYAL1 (hyaluronidase 1)
- HYAL2 (hyaluronidase 2)
- HYAL3 (hyaluronidase 3)
- LYVE1 (lymphatic vessel endothelial hyaluronan receptor 1)
- SLC9A1 (solute carrier family 9 member A1)
- STAB2 (stabilin 2)

Gene set: Hyaluronan metabolism
The chemical reactions and pathways involving hyaluronan, the naturally occurring anionic form of hyaluronic acid, any member of a group of glycosaminoglycans, the repeat units of which consist of beta-1,4 linked D-glucuronyl-beta-(1,3)-N-acetyl-D-glucosamine. (Gene Ontology, GO_0030212)
Link: http://www.reactome.org/PathwayBrowser/#/R-HSA-2142845
